Schizosaccharomyces kambucha (nom. inval.): curated Gene Ontology annotations
Source: UniProt-GOA
Evidence codes: EXP inferred from experiment; IC inferred by curator; IDA direct assay; IGI genetic interaction; IMP mutant phenotype; IPI physical interaction; ISS sequence or structural similarity

meiotic drive (biological process, GO:0110134)
- wtf33 (Meiotic driver wtf33): involved in, IDA PMID:32032353
- wtf23 (Meiotic drive suppressor wtf23): involved in, EXP PMID:32032353
- wtf13 (Meiotic drive suppressor wtf13): involved in, EXP PMID:32032353
- wtf30 (Meiotic driver wtf30): involved in, IDA PMID:32032353
- wtf19 (Meiotic driver wtf19): involved in, IDA PMID:32032353
- wtf18 (Meiotic drive suppressor wtf18): involved in, IGI with UniProtKB:O74420 PMID:30475921
- wtf35 (Meiotic drive suppressor wtf35): involved in, EXP PMID:32032353
- wtf9 (Meiotic driver wtf9): involved in, IDA PMID:32032353
- wtf4 (Meiotic driver wtf4): involved in, IDA PMID:28631612; involved in, IDA PMID:32790622; involved in, IDA PMID:33108274
- wtf28 (Meiotic driver wtf28): involved in, IDA PMID:28631612; involved in, IDA PMID:32790622

protein localization to vacuole (biological process, GO:0072665)
- wtf4: involved in, IDA PMID:33108274

protein binding (molecular function, GO:0005515)
- wtf4: enables, IPI with UniProtKB:A0A218N034 (part of protein localization to vacuole) PMID:33108274

ascus epiplasm (cellular component, GO:0072324)
- wtf33: located in, IC PMID:32032353; located in, ISS
- wtf30: located in, IC PMID:32032353; located in, ISS
- wtf19: located in, IC PMID:32032353; located in, ISS
- wtf9: located in, IC PMID:32032353; located in, ISS
- wtf4: located in, IDA PMID:33108274; located in, IDA PMID:28631612; located in, EXP PMID:30475921
- wtf28: located in, IC PMID:28631612; located in, ISS

cytoplasm (cellular component, GO:0005737)
- wtf33: located in, IC (part of ascospore) PMID:32032353; located in, ISS
- wtf23: located in, IC (part of ascospore) PMID:32032353
- wtf13: located in, IC (part of ascospore) PMID:32032353
- wtf30: located in, IC (part of ascospore) PMID:32032353; located in, ISS
- wtf7 (Wtf element wtf7): located in, IDA (part of ascospore) PMID:32032353
- wtf19: located in, IC (part of ascospore) PMID:32032353; located in, ISS
- wtf18: located in, IC (part of ascospore) PMID:30475921
- wtf35: located in, IC (part of ascospore) PMID:32032353
- wtf9: located in, IC (part of ascospore) PMID:32032353; located in, ISS
- wtf4: located in, IDA (part of ascospore) PMID:33108274; located in, IDA (existence overlaps meiotic cell cycle) PMID:28631612; located in, IDA (part of ascospore) PMID:28631612
- wtf28: located in, IC (part of ascospore) PMID:28631612; located in, ISS
- wtf15 (Wtf element wtf15): located in, IDA (part of ascospore) PMID:32032353

endoplasmic reticulum membrane (cellular component, GO:0005789)
- wtf33: located in, ISS
- wtf30: located in, ISS
- wtf14 (Wtf element wtf14): located in, EXP PMID:32032353
- wtf19: located in, ISS
- wtf9: located in, ISS
- wtf4: located in, EXP PMID:33108274
- wtf28: located in, ISS

membrane (cellular component, GO:0016020)
- wtf4: located in, IDA PMID:33108274

perinuclear endoplasmic reticulum (cellular component, GO:0097038)
- wtf4: located in, IDA (part of ascospore) PMID:33108274

perinuclear endoplasmic reticulum membrane (cellular component, GO:1990578)
- wtf14: located in, IDA PMID:32032353

spore inner membrane (cellular component, GO:0140549)
- wtf33: located in, ISS
- wtf23: located in, ISS
- wtf13: located in, ISS
- wtf5 (Meiotic drive suppressor wtf5): located in, ISS
- wtf30: located in, ISS
- wtf2 (Meiotic drive suppressor wtf2): located in, ISS
- wtf7: located in, EXP PMID:32032353
- wtf19: located in, ISS
- wtf18: located in, ISS
- wtf35: located in, ISS
- wtf9: located in, ISS
- wtf4: located in, EXP PMID:30475921; located in, EXP PMID:33108274; located in, EXP PMID:28631612
- wtf6 (Meiotic drive suppressor wtf6): located in, ISS
- wtf28: located in, ISS
- wtf26 (Meiotic drive suppressor wtf26): located in, ISS
- wtf15: located in, EXP PMID:32032353

vacuolar membrane (cellular component, GO:0005774)
- wtf33: located in, ISS
- wtf23: located in, ISS
- wtf13: located in, ISS
- wtf5: located in, ISS
- wtf30: located in, ISS
- wtf2: located in, ISS
- wtf19: located in, ISS
- wtf18: located in, ISS
- wtf35: located in, ISS
- wtf9: located in, ISS
- wtf4: located in, EXP PMID:33108274
- wtf6: located in, ISS
- wtf28: located in, ISS
- wtf26: located in, ISS

vacuole (cellular component, GO:0005773)
- wtf4: located in, IDA (part of ascospore) PMID:33108274
